Organism: Homo sapiens
Source: Enrichr library Virus-Host PPI P-HIPSTer 2020
Set type: human proteins that interact, or are predicted to interact, with a virus or viral protein
Resource: http://phipster.org/

Genes (143):
IGSF8, FN1, MPZL3, SPTBN2, MACF1, BAG3, EZR, FTH1, MEIS3, YWHAE, ARHGAP42, IGSF6, PPP1CC, TUBA1A, FER, CTLA4, CENPT, PSME2, HSPA4, ARHGEF38, TPM4, TPM3, PIK3R3, OR52E5, PIK3R1,
VPREB3, SIRPB2, CEP162, TRIM28, VSTM4, RAD23B, EPAS1, H3C1, SQSTM1, HIF1A, DST, HGS, YWHAH, NPM1, SCN3B, APP, VARS1, H2AX, H3-4, UBC, CBL, HSP90AB1, H2BC19P, IL12B, UBD,
STAT1, PILRB, PFAS, SPTA1, ABI1, PSMD1, STAT3, MPZL1, CDK2, ANXA11, KAT2B, HSPA8, CD8A, PBX1, TPM2, THY1, PICK1, HAPLN2, TLN1, IFIT1, SPTB, YWHAG, CUL3, PRPF40A, SRC,
TLN2, ARHGAP17, SPTAN1, ARHGEF4, GABRB3, HOXA3, ESR1, DEDD, SPTBN1, APC, YWHAZ, PPP2CA, TAP2, BAIAP2, GAS7, TAP1, PIK3R2, Q6P2N6, EP300, SMAD3, SFN, APOA4, SCN2B, PKN1, PPP2CB,
TTN, STAT5A, OR10H1, PTK2, OR4D9, VCAM1, ATM, CLTC, TCERG1, OR51T1, RNF31, TRGV3, CSE1L, CD4, GRB2, GABRB1, ELAVL1, ACTN1, PIK3CA, PKNOX2, SPTBN5, FGG, YWHAQ, TBK1, CUL1,
IL2, H2BW1, DPRX, ISG15, YWHAB, BRCA1, PLEC, MSN, VSTM2B, SUMO2, SIX4, H4C1, PRC1, GABRA4, CD8B, TPM1, TOM1L2, CTNNB1

Gene set: Tai Forest ebolavirus spike glycoprotein (gene: GP)
